NOA1 (Homo sapiens): relations recorded in MSigDB transcription factor motif sets

NOA1 has its expression controlled by NRF1; SP1; STAT5B.